Organism: Homo sapiens
Source: miEAA, GO Annotations indirect mature

microRNAs (136):
- hsa-miR-8485
- hsa-miR-4768-5p
- hsa-miR-1184
- hsa-miR-5589-3p
- hsa-miR-4775
- hsa-miR-218-5p
- hsa-miR-676-3p
- hsa-miR-3065-3p
- hsa-miR-7977
- hsa-miR-767-5p
- hsa-miR-214-5p
- hsa-miR-3125
- hsa-miR-6852-3p
- hsa-miR-3664-3p
- hsa-miR-5571-5p
- hsa-miR-4709-3p
- hsa-miR-4310
- hsa-miR-449c-5p
- hsa-miR-485-5p
- hsa-miR-4478
- hsa-miR-891a-3p
- hsa-miR-5088-3p
- hsa-miR-342-3p
- hsa-miR-6811-3p
- hsa-miR-4287
- hsa-miR-146b-5p
- hsa-miR-4284
- hsa-miR-2467-3p
- hsa-miR-590-3p
- hsa-miR-4691-3p
- hsa-miR-6847-5p
- hsa-miR-4738-3p
- hsa-miR-6746-5p
- hsa-miR-1207-5p
- hsa-miR-6780b-3p
- hsa-miR-510-5p
- hsa-miR-107
- hsa-miR-1205
- hsa-miR-4704-3p
- hsa-miR-1247-3p
- hsa-miR-548av-3p
- hsa-miR-4755-3p
- hsa-miR-128-3p
- hsa-miR-6783-5p
- hsa-miR-10a-5p
- hsa-miR-6893-5p
- hsa-miR-4763-3p
- hsa-miR-874-5p
- hsa-miR-1-3p
- hsa-miR-922
- hsa-miR-6766-3p
- hsa-miR-323a-3p
- hsa-miR-1909-3p
- hsa-miR-7702
- hsa-miR-4722-5p
- hsa-miR-6884-5p
- hsa-miR-30a-5p
- hsa-miR-6808-5p
- hsa-miR-6873-3p
- hsa-miR-6833-3p
- hsa-miR-3909
- hsa-miR-3157-5p
- hsa-miR-3176
- hsa-miR-148b-3p
- hsa-miR-4524b-3p
- hsa-miR-940
- hsa-miR-5000-5p
- hsa-miR-6734-3p
- hsa-miR-4755-5p
- hsa-miR-5690
- hsa-miR-4789-3p
- hsa-miR-4768-3p
- hsa-miR-6859-5p
- hsa-miR-1248
- hsa-miR-17-3p
- hsa-miR-29c-3p
- hsa-miR-4649-3p
- hsa-miR-6764-5p
- hsa-miR-29b-3p
- hsa-miR-3612
- hsa-miR-211-5p
- hsa-miR-192-3p
- hsa-miR-219b-3p
- hsa-miR-302f
- hsa-miR-4782-3p
- hsa-miR-103a-3p
- hsa-miR-24-3p
- hsa-miR-5588-3p
- hsa-miR-3158-5p
- hsa-miR-6729-3p
- hsa-miR-4433a-3p
- hsa-miR-29a-3p
- hsa-miR-4635
- hsa-miR-1827
- hsa-miR-2115-3p
- hsa-miR-3916
- hsa-miR-4711-5p
- hsa-miR-3922-3p
- hsa-miR-3190-5p
- hsa-miR-3123
- hsa-miR-4780
- hsa-miR-6817-3p
- hsa-miR-7110-3p
- hsa-miR-2114-5p
- hsa-miR-3929
- hsa-miR-204-5p
- hsa-miR-650
- hsa-miR-6749-3p
- hsa-miR-377-3p
- hsa-miR-4282
- hsa-miR-3919
- hsa-miR-1915-3p
- hsa-miR-7113-5p
- hsa-miR-5006-3p
- hsa-miR-5692a
- hsa-miR-155-5p
- hsa-miR-2355-3p
- hsa-miR-665
- hsa-miR-4455
- hsa-miR-6514-3p
- hsa-miR-512-5p
- hsa-miR-335-5p
- hsa-miR-1910-3p
- hsa-miR-4685-3p
- hsa-miR-219a-5p
- hsa-miR-6722-3p
- hsa-miR-124-3p
- hsa-miR-7157-5p
- hsa-miR-4699-5p
- hsa-miR-623
- hsa-miR-6511a-5p
- hsa-miR-1228-3p
- hsa-miR-6771-5p
- hsa-miR-4695-5p
- hsa-miR-4762-5p
- hsa-miR-7160-5p

microRNA set: phosphatidylcholine catabolic process (GO:0034638)
